# negative regulation of type I hypersensitivity

Organism: Homo sapiens
Source: Gene Ontology annotations
Aspect: biological process
Evidence codes: TAS traceable author statement

Any process that stops, prevents, or reduces the rate of type I hypersensitivity, a type of inflammatory response.

Genes annotated directly (1):
- FCGR2B (Fc gamma receptor IIb): involved in, TAS PMID:26683154

Identifier: GO:0001811
Synonyms: down regulation of type I hypersensitivity; down-regulation of type I hypersensitivity; downregulation of type I hypersensitivity
Parent terms: is a regulation of type I hypersensitivity; is a negative regulation of hypersensitivity; is a negative regulation of immunoglobulin mediated immune response
Regulates: negatively regulates type I hypersensitivity
